Organism: Homo sapiens
Source: ChEA3 tissue library, circulatory
Content: genes co-expressed with the factor in samples of this tissue

Co-expressed genes (300):
SLC30A7, NABP1, ST8SIA1, CEP43, MRLN, RP11-484L7.1, CYP3A5, TMEM41B, AC000367.1, EFCAB11, TMEM68, ZNF284, PXYLP1, GSTO2, CFAP251, ANKRD22, RP11-10O17.1, GAN, TRIM72, SPATA17, PLA2G2D, C1orf167, PAN3, KLLN, BCORP1,
BAG4, CRPPA, SLC25A45, PHACTR3, ANKS4B, PIGM, ZNF268, ZBTB8B, IBA57, SENP5, CDKL1, CPEB1, CYP1A2, TPM4P1, SOX11, DUXAP7, RP11-362F19.2, MARVELD3, ZNF385C, TTYH1, DCLRE1C, RO60, CFAP68, NAALADL2, PATJ,
ZNF462, SCN2B, ZNF121, STYX, CRX, ZSCAN4, CA5A, LDLRAD1, TMEM33, RSKR, RAP2C, TTPA, EYA1, FFAR2, ARHGAP44, ZFAND4, C12orf60, PLA2G4D, RP5-1198O20.5, VDAC1P8, BCDIN3D, SKIDA1, SEPTIN14, RP11-208C17.4, DTD2,
PER2, SENP7, CHDH, CTC-479C5.12, KLHDC1, PCDHGA8, SRGNP1, HOMER2, GPM6B, THRB, PPIL6, EFNA5, EML6, ALG14, TEDDM1, RAB12, SERPINB10, OR1X1P, OR2E1P, RP11-142I2.1, XRRA1, IGHV3OR16-9, SEZ6, SLC3A1, DCAF4L1,
MACC1, ZNF662, GIPR, MARCHF6, RP11-762H8.2, TCF24, MTHFD2P1, CLEC3A, RP11-185O21.1, ONECUT3, HMGB3P19, OR51E2, RP11-496B10.1, RPL31P13, CICP27, C16orf54, PGBD4, SSR1P1, MEFV, NMD3, RC3H1, ANK3, RP11-628J14.1, UBTFL11, NUBPL,
IGKV2D-38, IGLJ4, IGLV3-29, RP11-1072N2.4, RP11-1315F8.2, RP11-132E11.3, RP11-168P6.2, RP11-322N21.2, RP11-336A10.7, RP11-353J17.3, RP11-380I20.2, RP11-657G5.2, RP11-813B8.2, SLC25A18P1, SQSTM1P1, ELOCP14, ELOCP7, RP11-629F19.1, ATP5F1EP1, IFNWP5, IRX1P1, OR6C70, OTX2P1, RBMY2UP, RP1-43O17.1,
RP11-1059L18.1, RP11-113C12.8, RP11-118G23.4, RP11-13L2.1, RP11-481L19.3, RP11-512G4.1, RP11-583F24.6, RP11-655M14.4, RP4-655L22.5, UQCRHP4, PCDHB1, LCMT2, CNR2, RP11-613H2.2, RP11-231P20.2, RIC8B, ABHD18, PSPN, CEACAM8, RP11-600G3.1, MTATP6P30, MTND2P22, C10orf67, DPP6, TOGARAM2,
FABP5P3, CHST5, KRT17P6, LILRA5, CHST12, CNEP1R1, GPLD1, MINAR2, FAM76A, TTC22, CCNB3P1, G6PC2, AC068135.1, DLGAP5P1, GEMIN8P3, KIR2DL5A, MRPS16P1, OR1AC1P, OR2AS1P, RP1-225L15.1, RPS19P6, TRAPPC2P10, TRBV5-2, RP11-94P11.3, ZBTB8A,
OPRK1, AC013470.8, ADAM29, CST9LP1, LCE6A, RP11-554D14.5, RP11-69A21.2, TMTC3, IGHV3OR16-16, OR6C71P, AC009310.1, NLRP8, ETNK1, SYT12, RP11-401N16.2, KAT7, TBR1, ARK2N, AP000362.1, CFC1B, CTD-2579N5.4, HIRAP1, HSFY5P, LILRP2, LIN28AP2,
MED13P1, OR7E130P, RP1-298M8.1, RP1-60G11.1, RP11-1109M24.15, RP11-11L12.2, RP11-125O5.2, RP11-143N13.3, RP11-17M15.4, RP11-192I24.1, RP11-2G1.3, RP11-688D15.2, RP11-726G23.11, RP3-474G15.1, RP4-801G22.2, SLC9B1P1, TRBV6-7, UGT1A13P, VN1R105P, FZD5, AC006130.4, AC017019.1, AC135999.2, CARS1P2, CT45A2,
CTD-2533K21.3, CYP2C58P, CYP2C60P, DEFA5, IGLV3-2, IGLV5-48, LL22NC03-24A12.8, MBD3L2, MTND1P4, OR8V1P, RFC3P1, RP1-203C2.4, RP1-269O5.3, RP11-109P14.2, RP11-157F24.1, RP11-184C23.1, RP11-189G24.2, RP11-212D3.2, RP11-244B22.7, RP11-360K13.2, RP11-38O14.6, RP11-580J4.1, RP11-589M2.1, RP11-760D2.9, RP11-774G5.1,
RP11-796L2.1, TRBV24OR9-2, LMO3, RND2, CCDC170, AC003045.1, AC006133.3, AC012497.2, AC073987.2, BPY2, BPY2B, BPY2C, CA5AP1, CTB-14A14.1, CTD-2526A2.6, DEFB128, DUSP21, GPM6BP3, GSTA6P, IGLVV-66, LRRC34P1, MARK2P12, MED15P4, MTCO2P25, MTND4LP10

Transcription factor: DR1 (down-regulator of transcription 1)
